# cAMP-dependent protein kinase inhibitor activity

Organism: Candida albicans SC5314
Source: Gene Ontology annotations
Aspect: molecular function
Evidence codes: IBA biological aspect of ancestor

Binds to and stops, prevents or reduces the activity of a cAMP-dependent protein kinase.

Genes annotated directly (3):
- BCY1 (cAMP-dependent protein kinase regulatory subunit): enables, IBA
- CAALFM_C405970WA (uncharacterized protein): enables, IBA
- KEL1 (Kel1p): enables, IBA

Identifier: GO:0004862
Parent terms: is a cAMP-dependent protein kinase regulator activity; is a protein serine/threonine kinase inhibitor activity
